TMEM248
Homo sapiens, miEAA, NPInter mature

microRNAs (6):
- hsa-miR-27a-3p
- hsa-miR-4735-3p
- hsa-miR-221-3p
- hsa-miR-18b-3p
- hsa-miR-18a-3p
- hsa-miR-27b-3p
